# rostral tegmental nucleus

Organism: Danio rerio
Source: Alliance of Genome Resources curated wild-type expression
Aspect: zebrafish anatomy

Genes expressed here (5):
- gad1b (glutamate decarboxylase 1b): (Adult, RNA in situ) PMID:19673006
- pax2a (paired box 2a): (Adult, RNA in situ) PMID:28713249
- htr1aa (5-hydroxytryptamine receptor 1A a): (Adult, RNA in situ) PMID:18839395
- slc2a3a (solute carrier family 2 member 3a): (Adult, RNA in situ) PMID:31507372
- kiss1ra (KISS1 receptor a): (Adult, immunohistochemistry) PMID:31471710

Identifier: ZFA:0000275
Parent terms: is a tegmental nucleus; part of tegmentum
